# toxin resistance: decreased (Ala-Eth)

Organism: Saccharomyces cerevisiae S288C
Source: Saccharomyces Genome Database phenotype annotations

Genes whose perturbation gives this phenotype (53):
- ARP5 (actin-related protein ARP5): null, systematic mutation set, cultured in minimal medium containing histidine, leucine, ly, increased sensitivity in toxic dipeptide halo assay PMID:16361226
- ARP8 (Arp8p): null, systematic mutation set, cultured in minimal medium containing histidine, leucine, ly, increased sensitivity in toxic dipeptide halo assay PMID:16361226
- AVL9 (Avl9p): null, systematic mutation set, cultured in minimal medium containing histidine, leucine, ly, increased sensitivity in toxic dipeptide halo assay PMID:16361226
- BNI1 (formin BNI1): null, systematic mutation set, cultured in minimal medium containing histidine, leucine, ly, increased sensitivity in toxic dipeptide halo assay PMID:16361226
- CIK1 (Cik1p): null, systematic mutation set, cultured in minimal medium containing histidine, leucine, ly, increased sensitivity in toxic dipeptide halo assay PMID:16361226
- CSM1 (Csm1p): null, systematic mutation set, cultured in minimal medium containing histidine, leucine, ly, increased sensitivity in toxic dipeptide halo assay PMID:16361226
- CUP9 (Cup9p): null, systematic mutation set, cultured in minimal medium containing histidine, leucine, ly, increased sensitivity in toxic dipeptide halo assay PMID:16361226
- DBR1 (RNA lariat debranching enzyme): null, systematic mutation set, cultured in minimal medium containing histidine, leucine, ly, increased sensitivity in toxic dipeptide halo assay PMID:16361226
- DEF1 (DNA damage-responsive RNA polymerase-degradation factor DEF1): null, systematic mutation set, cultured in minimal medium containing histidine, leucine, ly, increased sensitivity in toxic dipeptide halo assay PMID:16361226
- DID4 (ESCRT-III subunit protein DID4): null, classical genetics, cultured in minimal medium containing histidine, leucine, ly, increased sensitivity in toxic dipeptide halo assay PMID:16361226
- DUG1 (metallodipeptidase): null, systematic mutation set, cultured in minimal medium containing histidine, leucine, ly, increased sensitivity in toxic dipeptide halo assay PMID:16361226
- EAF3 (Eaf3p): null, systematic mutation set, cultured in minimal medium containing histidine, leucine, ly, increased sensitivity in toxic dipeptide halo assay PMID:16361226
- EAF7 (Eaf7p): null, systematic mutation set, cultured in minimal medium containing histidine, leucine, ly, increased sensitivity in toxic dipeptide halo assay PMID:16361226
- HAL9 (Hal9p): null, systematic mutation set, cultured in minimal medium containing histidine, leucine, ly, increased sensitivity in toxic dipeptide halo assay PMID:16361226
- IES6 (Ies6p): null, systematic mutation set, cultured in minimal medium containing histidine, leucine, ly, increased sensitivity in toxic dipeptide halo assay PMID:16361226
- KTI12 (Kti12p): null, systematic mutation set, cultured in minimal medium containing histidine, leucine, ly, increased sensitivity in toxic dipeptide halo assay PMID:16361226
- LDB19 (Ldb19p): null, systematic mutation set, cultured in minimal medium containing histidine, leucine, ly, increased sensitivity in toxic dipeptide halo assay PMID:16361226
- LST4 (Lst4p): null, systematic mutation set, cultured in minimal medium containing histidine, leucine, ly, increased sensitivity in toxic dipeptide halo assay PMID:16361226
- MLH1 (mismatch repair ATPase MLH1): null, systematic mutation set, cultured in minimal medium containing histidine, leucine, ly, increased sensitivity in toxic dipeptide halo assay PMID:16361226
- MRP17 (mitochondrial 37S ribosomal protein bS6m MRP17): null, systematic mutation set, cultured in minimal medium containing histidine, leucine, ly, increased sensitivity in toxic dipeptide halo assay PMID:16361226
- MRPS9 (mitochondrial 37S ribosomal protein uS9m MRPS9): null, systematic mutation set, cultured in minimal medium containing histidine, leucine, ly, increased sensitivity in toxic dipeptide halo assay PMID:16361226
- MRX6 (Mrx6p): null, systematic mutation set, cultured in minimal medium containing histidine, leucine, ly, increased sensitivity in toxic dipeptide halo assay PMID:16361226
- NMA111 (Nma111p): null, systematic mutation set, cultured in minimal medium containing histidine, leucine, ly, increased sensitivity in toxic dipeptide halo assay PMID:16361226
- NPR1 (serine/threonine protein kinase NPR1): null, systematic mutation set, cultured in minimal medium containing histidine, leucine, ly, increased sensitivity in toxic dipeptide halo assay PMID:16361226
- PAT1 (deadenylation-dependent mRNA-decapping factor PAT1): null, systematic mutation set, cultured in minimal medium containing histidine, leucine, ly, increased sensitivity in toxic dipeptide halo assay PMID:16361226
- PHO2 (Pho2p): null, systematic mutation set, cultured in minimal medium containing histidine, leucine, ly, increased sensitivity in toxic dipeptide halo assay PMID:16361226
- RIM101 (alkaline-responsive transcriptional regulator RIM101): null, systematic mutation set, cultured in minimal medium containing histidine, leucine, ly, increased sensitivity in toxic dipeptide halo assay PMID:16361226
- SAC6 (fimbrin): null, systematic mutation set, cultured in minimal medium containing histidine, leucine, ly, increased sensitivity in toxic dipeptide halo assay PMID:16361226
- SNF7 (ESCRT-III subunit protein SNF7): null, systematic mutation set, cultured in minimal medium containing histidine, leucine, ly, increased sensitivity in toxic dipeptide halo assay PMID:16361226
- SNF8 (ESCRT-II subunit protein SNF8): null, classical genetics, cultured in minimal medium containing histidine, leucine, ly, increased sensitivity in toxic dipeptide halo assay PMID:16361226
- SRB8 (Srb8p): null, systematic mutation set, cultured in minimal medium containing histidine, leucine, ly, increased sensitivity in toxic dipeptide halo assay PMID:16361226
- SRN2 (ESCRT-I subunit protein SRN2): null, systematic mutation set, cultured in minimal medium containing histidine, leucine, ly, increased sensitivity in toxic dipeptide halo assay PMID:16361226
- SRP1 (karyopherin alpha): null, systematic mutation set, cultured in minimal medium containing histidine, leucine, ly, increased sensitivity in toxic dipeptide halo assay PMID:16361226
- SSD1 (mRNA-binding translational repressor SSD1): null, systematic mutation set, cultured in minimal medium containing histidine, leucine, ly, increased sensitivity in toxic dipeptide halo assay PMID:16361226
- SSN2 (Ssn2p): null, systematic mutation set, cultured in minimal medium containing histidine, leucine, ly, increased sensitivity in toxic dipeptide halo assay PMID:16361226
- SSN3 (cyclin-dependent serine/threonine protein kinase SSN3): null, systematic mutation set, cultured in minimal medium containing histidine, leucine, ly, increased sensitivity in toxic dipeptide halo assay PMID:16361226
- SSN8 (cyclin-dependent protein serine/threonine kinase regulator SSN8): null, systematic mutation set, cultured in minimal medium containing histidine, leucine, ly, increased sensitivity in toxic dipeptide halo assay PMID:16361226
- STP22 (ubiquitin-binding ESCRT-I subunit protein STP22): null, classical genetics, cultured in minimal medium containing histidine, leucine, ly, increased sensitivity in toxic dipeptide halo assay PMID:16361226
- TIF3 (Tif3p): null, systematic mutation set, cultured in minimal medium containing histidine, leucine, ly, increased sensitivity in toxic dipeptide halo assay PMID:16361226
- TOM71 (protein channel TOM71): null, systematic mutation set, cultured in minimal medium containing histidine, leucine, ly, increased sensitivity in toxic dipeptide halo assay PMID:16361226
- TPM1 (tropomyosin TPM1): null, systematic mutation set, cultured in minimal medium containing histidine, leucine, ly, increased sensitivity in toxic dipeptide halo assay PMID:16361226
- UBR2 (putative ubiquitin-protein ligase UBR2): null, systematic mutation set, cultured in minimal medium containing histidine, leucine, ly, increased sensitivity in toxic dipeptide halo assay PMID:16361226
- VAM10 (Vam10p): null, systematic mutation set, cultured in minimal medium containing histidine, leucine, ly, increased sensitivity in toxic dipeptide halo assay PMID:16361226
- VPS20 (ESCRT-III subunit protein VPS20): null, classical genetics, cultured in minimal medium containing histidine, leucine, ly, increased sensitivity in toxic dipeptide halo assay PMID:16361226
- VPS24 (ESCRT-III subunit protein VPS24): null, classical genetics, cultured in minimal medium containing histidine, leucine, ly, increased sensitivity in toxic dipeptide halo assay PMID:16361226
- VPS25 (ESCRT-II subunit protein VPS25): null, classical genetics, cultured in minimal medium containing histidine, leucine, ly, increased sensitivity in toxic dipeptide halo assay PMID:16361226
- VPS28 (ESCRT-I subunit protein VPS28): null, classical genetics, cultured in minimal medium containing histidine, leucine, ly, increased sensitivity in toxic dipeptide halo assay PMID:16361226
- VPS36 (ESCRT-II subunit protein VPS36): null, systematic mutation set, cultured in minimal medium containing histidine, leucine, ly, increased sensitivity in toxic dipeptide halo assay PMID:16361226
- VPS8 (CORVET complex membrane-binding subunit VPS8): null, systematic mutation set, cultured in minimal medium containing histidine, leucine, ly, increased sensitivity in toxic dipeptide halo assay PMID:16361226
- XRN1 (chromatin-binding exonuclease XRN1): null, systematic mutation set, cultured in minimal medium containing histidine, leucine, ly, increased sensitivity in toxic dipeptide halo assay PMID:16361226
- YBT1 (bile acid-transporting ATPase YBT1): null, systematic mutation set, cultured in minimal medium containing histidine, leucine, ly, increased sensitivity in toxic dipeptide halo assay PMID:16361226
- YDR417C: null, systematic mutation set, cultured in minimal medium containing histidine, leucine, ly, increased sensitivity in toxic dipeptide halo assay PMID:16361226
- YPL073C: null, systematic mutation set, cultured in minimal medium containing histidine, leucine, ly, increased sensitivity in toxic dipeptide halo assay PMID:16361226

Parent terms: is a toxin resistance: decreased
